Organism: Drosophila melanogaster
Source: FlyBase gene groups

Cytosolic phenylalanine-gaa transfer rnas (TRNA-C-PHE-GAA) (8):
tRNA:Phe-GAA-1-3, tRNA:Phe-GAA-1-8, tRNA:Phe-GAA-1-7, tRNA:Phe-GAA-1-1, tRNA:Phe-GAA-1-2, tRNA:Phe-GAA-1-6, tRNA:Phe-GAA-1-5, tRNA:Phe-GAA-1-4

Gene group: Cytosolic phenylalanine transfer rnas (TRNA-C-PHE)
Identifier: FBgg0000406
Parent terms: subgroup of Cytosolic transfer rnas (TRNA-C)
Child terms with annotated genes: Cytosolic phenylalanine-gaa transfer rnas (TRNA-C-PHE-GAA) (8)
